Organism: Homo sapiens
Source: Probes & Drugs

Targets (14):
- CYP1A2 (cytochrome P450 family 1 subfamily A member 2): biochemical pActivity 5.45
- ALDH1A1 (aldehyde dehydrogenase 1 family member A1): biochemical pActivity 4.55
- HPGD (15-hydroxyprostaglandin dehydrogenase): biochemical pActivity 4.45
- CYP2C9 (cytochrome P450 family 2 subfamily C member 9): biochemical pActivity 5.7
- KMT2A (lysine methyltransferase 2A): biochemical pActivity 4.65
- TSHR (thyroid stimulating hormone receptor): biochemical pActivity 4.8
- CASP1 (caspase 1): biochemical pActivity 5.9
- NPSR1 (neuropeptide S receptor 1): biochemical pActivity 5.0
- CYP3A4 (cytochrome P450 family 3 subfamily A member 4): biochemical pActivity 4.55
- CYP2C19 (cytochrome P450 family 2 subfamily C member 19): biochemical pActivity 5.45
- HSD17B10 (hydroxysteroid 17-beta dehydrogenase 10): biochemical pActivity 4.5
- KDM4E (lysine demethylase 4E): biochemical pActivity 5.5
- MEN1 (menin 1): biochemical pActivity 4.65
- POLB (DNA polymerase beta): biochemical pActivity 4.4

Compound: PD229184
